Gene set: Substance Withdrawal Syndrome
Species: Homo sapiens
Database: Harmonizome dataset DisGeNET Gene-Disease Associations
Link: https://www.disgenet.org/browser/0/1/0/C0038587
Set type: disease
Association: gene-disease associations curated from genetic association studies
Measurement: genetic association by data aggregation from genome-wide association and other genetic association studies

Genes (80):
ABCB1, ABL1, ADCY1, ADCY8, ADORA1, ADORA2A, ANKK1, AQP6, AR, ARL6IP5, AVP, BDNF, CCKBR, CHRM5, CHRNA5, CHRNA6, CHRNA7, CHRNB2, CHRNB4, CNR1, COMT, CREB1, CRH, CRP, DRD2,
FAAH, FOS, GJB2, GNAI1, GNAO1, GNAS, GPI, GRIA1, GRIA2, GRIN2A, GRIN2B, GSK3B, HCRT, HCRTR1, HRH1, HRH2, HTR2C, IFNA2, KIF22, KLK3, LRP2, MAOA, MAPK1, MAPK3, MCF2L,
MLST8, MMP9, NCOA4, NOS2, NPTX2, NPY, NPY2R, NR0B2, NR1I2, OPRD1, OPRK1, OPRL1, PER1, PER2, PER3, PNOC, POMC, PPP1R1B, PRL, REN, RHOA, RUNX2, SLC6A1, SLC6A4, SMAD1,
SMAD5, SMURF1, TACR1, TFF3, XYLT2
